Organism: Xenopus tropicalis
Source: Alliance of Genome Resources disease annotations
Evidence codes: IEA electronic annotation

Associated genes (1):
- tmem216 (transmembrane protein 216): implicated via orthology, IEA based on TMEM216 (Hsa)

Disease: retinitis pigmentosa 98
A retinitis pigmentosa characterized by onset of night blindness in early childhood, with gradual loss of peripheral vision and later of central vision that has material basis in homozygous or compound heterozygous mutation in the TMEM216 gene on chromosome 11q12.
Identifier: DOID:0061109
Synonyms: RP98
Parent terms: is a autosomal recessive disease; is a retinitis pigmentosa
